# choriogonadotropin hormone receptor activity (GO:0035472)

Organism: Mus musculus
Source: miEAA, GO Annotations indirect mature

microRNAs (1):
- mmu-miR-503-5p
